Organism: Sus scrofa
Source: Gene Ontology annotations
Aspect: biological process
Evidence codes: IEA electronic annotation

Genes annotated directly (1):
- ISCU (iron-sulfur cluster assembly enzyme): involved in, IEA

GO term: positive regulation of mitochondrial electron transport, NADH to ubiquinone
Any process that activates or increases the frequency, rate or extent of mitochondrial electron transport, NADH to ubiquinone.
Identifier: GO:1902958
Synonyms: positive regulation of oxidative phosphorylation, NADH to ubiquinone; up regulation of mitochondrial electron transport, NADH to ubiquinone; up regulation of oxidative phosphorylation, NADH to ubiquinone; up-regulation of mitochondrial electron transport, NADH to ubiquinone; up-regulation of oxidative phosphorylation, NADH to ubiquinone; upregulation of mitochondrial electron transport, NADH to ubiquinone
Parent terms: is a positive regulation of cellular respiration; is a regulation of mitochondrial electron transport, NADH to ubiquinone
Regulates: positively regulates mitochondrial electron transport, NADH to ubiquinone
